Transcription factor: ZNF732 (zinc finger protein 732)
Species: Homo sapiens
Database: ChEA3 tissue library, pancreas
Content: genes co-expressed with the factor in samples of this tissue

Co-expressed genes (300):
RP11-255H23.2, ZNF730, AC078899.3, ZNF208, ZNF729, ZNF92, RP11-160A9.3, RP11-340I6.5, OR8B7P, HSP90B3P, CTD-2561J22.2, RP11-561N12.2, RP6-22P16.1, CDR1, RP11-345I18.4, HMGB3P14, ZNF98, BNIP3P8, ST13P5, ZNF736P1Y, MTND5P29, RP11-359H18.2, TEKT3, RPL7AP10, ST13P18,
ZNF737, ZNF680P1, MTND4P26, ZNF107, ZNF849P, RP11-39C10.1, SNX27, DSCR8, TSPYL1, RP11-488L18.4, NAP1L1P2, ZNF733P, RP11-613H2.2, ST13P3, RP11-608O8.2, ZNF676, ZNF519P3, ST13P4, RPL7P10, HNRNPA1P23, RP11-432N13.2, ZNF43, MTRNR2L4, HNRNPA1P26, RP11-680E19.1,
ZNF727, HNRNPA1P27, ACTG1P19, TUBBP10, SRMP2, RP11-114M5.1, ZNF93, NIFKP6, USP44, ZNF355P, ZNF100, SHCBP1L, RP11-347H15.2, RP4-814D15.2, AC004938.5, NUS1P1, AKAP17BP, TMEM14EP, HNRNPA1P28, AC073055.2, CCT8P1, DBF4P1, RP4-791C19.1, DDX6P2, HNRNPCP3,
METTL24, SHLD2P2, CCNL2P1, ZNF285, TPT1P11, FUCA1P1, EIF2S2P5, GAPDHP2, ZNF254, ZNF723, RP11-163G10.2, WIF1, RP11-211G3.2, IL5RA, ZNF92P2, CMB9-14B22.1, MTND5P21, TUBB4BP7, RP11-631M6.3, MDGA2, NPM1P14, TAS1R1, SPMIP2, RPL7P26, RP3-341D10.1,
PABPC1P1, CTD-2538A21.1, GLUD2, RP11-146N23.1, RP4-673D20.6, MTND2P40, RP11-439L8.2, YWHAZP3, ERHP1, SALL3, GTF2IRD2P1, AC011043.2, AC011841.1, ZNF578, RPL5P14, SDHCP4, STPG2, GSTA9P, KCNIP4, UBTFL11, ENO4, RHOXF2B, UBE2NL, ERBB4, RP11-62E14.2,
RPL29P33, AC073264.10, RP11-362F19.2, BAG4, PDIK1L, AC090453.1, MYADML, DASS-23B5.1, UBTFL9, ZNF72BP, NDUFB4P2, AC007318.5, NDUFAF4P2, RP11-694O4.1, TUBBP2, LYPD4, OR2H2, MTND1P14, RP11-104C4.6, HSP90AB7P, FZD3, PRSS3P1, STAR, RP11-420K14.1, EEF1A1P31,
PGK1P2, CTAGE12P, RP11-117N2.2, RPL22P18, ADHFE1, AC010733.5, CTD-3233P19.8, MARK2P8, SVIL2P, DCUN1D3, ATP8A2P2, GRM3, HRC, SDAD1P2, OR1AB1P, RPS3AP5, RPL7P36, RP11-561B11.1, ZNF257, CH17-260O16.1, RP11-531F16.3, CRYBG3, DNAJB5P1, ZNF66, COPS4,
PDGFA, RP11-43P5.1, OFD1P17, ABC7-42418200C9.1, MAEL, CRB1, ARIH1, GCM1, RPL7AP64, RP5-928E24.4, OPRK1, RPS3AP46, RP11-119F7.3, GAN, DPF3, RP11-503N18.5, ZNF876P, CDC42SE1, HMGN1P14, AC004386.4, HMGN2P28, CDKL1, LMO3, CTD-2062F14.2, GPR85,
PMS2P5, RPS2P45, EMX2, FGF8, HS3ST3B1, EFR3B, AC025263.3, GBP1P1, OTUD4P1, SLC25A48, CDY7P, WNT3, RP11-480O10.2, AC008686.1, MTHFD2P1, RP11-159K7.1, RPGRIP1, PPIL6, PPP1R12BP1, RP5-964H19.2, RP11-266E8.2, VN1R8P, RP11-534I8.1, UBE2HP1, SEC63P2,
AK6P2, RP3-455H14.1, GNAQP1, RP11-93O17.2, CTD-2299E8.1, OR7E55P, PPM1N, TMEM239, RP11-638L3.4, RP6-159A1.2, ZNF736P11Y, LARP1BP1, RP11-329N22.2, RP11-113I24.1, ZNF284, PRAMEF17, CD3G, RPL7AP69, BRD7P1, RPS5P7, PSMC1P3, RP11-382J24.2, RP11-307L3.2, MTATP8P2, RP11-548N1.1,
CNKSR2, RP11-1217F2.22, SCUBE1, CYCSP35, USF1, FARSBP1, RP11-703I16.3, CELF5, RP11-350G24.2, RP13-383K5.4, KRTAP5-4, MYOG, RP11-472B18.1, OR8B5P, MSTN, ADRB1, OR7E148P, ADNP, OR7E35P, TSPY5P, RP11-66N5.2, RHD, AC091493.1, MSX1, HTATSF1P1,
IMPDH1P6, TBR1, SLC35G3, RP11-532L16.1, VEZF1P1, NCOA2, MTND4P13, AC005480.1, RP11-349N19.2, RP11-474L11.5, RNF122, KLLN, HNRNPA1P47, TPT1P12, RP11-628J14.1, NIFKP4, RPS20P35, SYCP3, ZNF708, RP11-364M6.1, RP11-309P22.1, OR7E21P, SPATA6, CCSER1, CTSLP2
